Organism: Rattus norvegicus
Source: Gene Ontology annotations
Aspect: molecular function
Evidence codes: IDA direct assay; IEA electronic annotation; ISO sequence orthology

Genes annotated directly (1):
- Gatm: enables, IDA PMID:8035648; IEA; ISO

GO term: amidinotransferase activity
Catalysis of the reversible transfer of an amidino group to an acceptor.
Identifier: GO:0015067
Synonyms: transamidinase activity
Parent terms: is a transferase activity, transferring one-carbon groups
Child terms with annotated genes: glycine amidinotransferase activity (1)
